Organism: Homo sapiens
Source: Harmonizome dataset TargetScan Predicted Nonconserved microRNA Targets
Set type: microRNA
Association: target gene-microRNA associations predicted using nonconserved miRNA seed sequences
Measurement: association by computational motif search

Genes (326):
F2RL1, IFNA2, STIL, FSTL5, SETDB2, ZNF318, NPHP1, PLEKHF2, KLHL32, PPHLN1, NOL12, SOD2, EEF2K, ADAM7, PLCB4, PIWIL4, ARL14, SLC22A2, RFTN2, ROPN1L, NAV3, BEND6, HAUS6, ATP5F1C, RAB20,
DAW1, EYS, TRIM39, TMED2, HNRNPUL1, SMCO3, KLHL36, WDR27, CCDC186, MAGEB2, AHRR, BNC1, MDM4, KYNU, LACC1, PTGDR, MATN2, COCH, SHTN1, ZNF536, SHC3, DR1, BCAS1, MED23, ZNF460,
PPIL4, PPP2R1B, GREM2, ZNF639, DCAF12L1, DCAF8L1, ZNF627, LMCD1, ZNF283, BMP3, CHST10, AFF2, CAPN7, SLC25A30, RAPGEF6, RCAN2, LINC01465, DNAAF5, ST6GAL2, NEDD4, GRM1, GGCX, TTI2, DDX51, DIAPH3,
DLC1, CCDC102B, PPM1M, LMNTD1, GBP5, SLC26A7, ATP6V1C2, VSNL1, INPP4B, KLHL7, GK, SPIC, CYB5R4, PPTC7, TMEM35A, UQCRB, GRPEL2, C18ORF21, SLC26A3, FUNDC1, MRPS14, RHEX, RBM27, ZNF449, TSPAN14,
CFAP20DC, ODF2L, YBX1, ZIM2, BAIAP2L1, RAB3GAP2, FGA, SH2D4B, AEBP2, VSIG1, ENKUR, CRACD, BTBD1, DHFR2, PEX5L, SMIM15, TSSK1B, SLC6A8, UGT2B17, TMEM17, UGT2B15, RAC1, POLA2, EDNRB, VMP1,
SOX17, STRIP2, STPG2, NGRN, PMP2, ZHX1, YAF2, TMTC3, ITLN1, ZNF615, RGN, ADGRL4, GORAB, CEBPG, TMEM267, ATP10A, P4HA3, LMLN, EIF1AX, AGPS, ZNF587, NR3C1, VIP, PRIM2, POT1,
UBE2D1, IFI16, TTLL13, MCTS1, VCF1, RCC1, ENY2, SYT10, CHMP1B, HMCN1, ZNF417, SOAT1, HACD1, DDX3Y, SCYL3, IRF2BP2, KL, ADO, LHX8, ZNF287, OTUD6B, ALG13, ORC2, SMC3, MIER1,
LAD1, KRT24, PKP2, CDKL4, ZNF234, KRT10, ANKRD6, VIRMA, FADD, PFKFB2, CYP24A1, STX11, SLC25A24, LZIC, API5, HTR4, YTHDC2, HTR3C, ABHD3, PTPRC, ZFPL1, CRHBP, EIF4ENIF1, ANO4, SLC5A7,
ASPM, CALCB, COQ8A, ERG28, MID1, SYTL4, ZNG1A, COX11, AKIRIN1, BCAS2, TRPM6, ERLIN2, ZNG1F, GIMAP8, EGLN1, USH2A, DCX, SMG8, MPC2, AK9, CCDC121, KMO, SLC25A27, MEAK7, MANBA,
ADGRF1, APPBP2, ITPRIPL2, IL17RB, MPP4, YES1, RSPO2, PRMT2, CRISP3, ZNF792, WWTR1, RSPO4, BCL2A1, RNF7, STK17B, ZNG1B, GPR137B, GPR171, CERT1, ID4, UCHL5, DSG1, GPAM, ZIC5, OR51E2,
SHOX, ZNG1C, DYNAP, ZNG1E, CSF1, TAFA1, SOWAHA, ITM2A, TRNAU1AP, WDR33, CD163L1, TM4SF1, HYCC1, CCDC89, ZFAND4, CD300LG, GPR160, ZFP36L1, CCDC148, ZNF506, C1orf56, SLCO4C1, CEP68, PKD1L1-AS1, CSF2RB,
KLHL8, KLHDC10, PHF20L1, STAT4, PSPH, NAPEPLD, YLPM1, GTF2H5, ATF6B, IL33, TEX15, VWA8, FBXL5, BBIP1, PI4K2A, ZPLD1, PRR5L, GRPR, METTL21C, COL19A1, DUSP10, ZBTB9, ARK2N, SLC33A1, HBEGF,
ZKSCAN5, ZNF329, NKAPD1, PABIR1, ZNF597, PPP3CC, LINC01565, LRIF1, DHRS4, WDR20, PDHX, KDM3A, NT5E, PPP3R2, TASOR2, VCL, C2orf42, SDK1, FAM133B, DHRS4L2, PKHD1, DHRS4L1, PRKCI, FBXO3, LOC100130357,
SLC7A11

Gene list: hsa-miR-382
microRNA 382. microRNAs (miRNAs) are short (20-24 nt) non-coding RNAs that are involved in post-transcriptional regulation of gene expression in multicellular organisms by affecting both the stability and translation of mRNAs. miRNAs are transcribed by RNA polymerase II as part of capped and polyadenylated primary transcripts (pri-miRNAs) that can be either protein-coding or non-coding. The primary transcript is cleaved by the Drosha ribonuclease III enzyme to produce an approximately 70-nt stem-loop precursor miRNA (pre-miRNA), which is further cleaved by the cytoplasmic Dicer ribonuclease to generate the mature miRNA and antisense miRNA star (miRNA*) products. The mature miRNA is incorporated into a RNA-induced silencing complex (RISC), which recognizes target mRNAs through imperfect base pairing with the miRNA and most commonly results in translational inhibition or destabilization of the target mRNA. The RefSeq represents the predicted microRNA stem-loop. [provided by RefSeq, Sep 2009] (NCBI Entrez Gene Database, 494331)
Link: http://www.targetscan.org/cgi-bin/targetscan/vert_70/targetscan.cgi?mirg=hsa-miR-382
